# pancreatic epsilon cell differentiation

Organism: Rattus norvegicus
Source: Gene Ontology annotations
Aspect: biological process
Evidence codes: IEA electronic annotation; ISO sequence orthology

The process in which relatively unspecialized cells acquire specialized structural and functional features of a pancreatic epsilon cell. A pancreatic epsilon cell is a cell in the pancreas that secretes ghrelin.

Genes annotated directly (1):
- Rfx6 (regulatory factor X, 6): involved in, IEA; ISO

Identifier: GO:0090104
Synonyms: pancreatic E cell differentiation
Parent terms: is a enteroendocrine cell differentiation; part of endocrine pancreas development
